AKT2
Homo sapiens, Enrichr library KEA 2015

Set type: substrates of a kinase
Resource: http://amp.pharm.mssm.edu/Enrichr

Genes (31):
- AKT1S1 (AKT1 substrate 1)
- ANKRD2 (ankyrin repeat domain 2)
- ARFGEF3 (ARFGEF family member 3)
- CASKIN1 (CASK interacting protein 1)
- CBY1 (chibby 1, beta catenin antagonist)
- CD34 (CD34 molecule)
- CHUK (component of inhibitor of nuclear factor kappa B kinase complex)
- CLK2 (CDC like kinase 2)
- CTNNB1 (catenin beta 1)
- EDC3 (enhancer of mRNA decapping 3)
- ESR1 (estrogen receptor 1)
- EZR (ezrin)
- FLNC (filamin C)
- FOXO4 (forkhead box O4)
- GAPDH (glyceraldehyde-3-phosphate dehydrogenase)
- H3C1 (H3 clustered histone 1)
- HTRA2 (HtrA serine peptidase 2)
- KHSRP (KH-type splicing regulatory protein)
- MAP3K5 (mitogen-activated protein kinase kinase kinase 5)
- MYO5A (myosin VA)
- PCBP1 (poly(rC) binding protein 1)
- PITX2 (paired like homeodomain 2)
- PPARGC1A (PPARG coactivator 1 alpha)
- RACGAP1 (Rac GTPase activating protein 1)
- SGTA (small glutamine rich tetratricopeptide repeat co-chaperone alpha)
- SH3RF1 (SH3 domain containing ring finger 1)
- SIK2 (salt inducible kinase 2)
- STXBP4 (syntaxin binding protein 4)
- TMOD3 (tropomodulin 3)
- XIAP (X-linked inhibitor of apoptosis)
- ZNF106 (zinc finger protein 106)
